# GO0051092 positive regulation of nf kappab transcription factor activity

Organism: Homo sapiens
Source: miEAA, miRWalk GO mature

microRNAs (138):
hsa-let-7a-5p, hsa-let-7b-5p, hsa-let-7c-5p, hsa-let-7d-5p, hsa-let-7e-5p, hsa-let-7f-5p, hsa-let-7g-5p, hsa-let-7i, hsa-let-7i-5p, hsa-miR-1-3p, hsa-miR-100-5p, hsa-miR-101-3p, hsa-miR-103a-3p, hsa-miR-105-5p, hsa-miR-106b-5p, hsa-miR-10a-5p, hsa-miR-122-5p, hsa-miR-1226-3p, hsa-miR-1226-5p, hsa-miR-1229-3p, hsa-miR-124-3p, hsa-miR-1256, hsa-miR-125a-5p, hsa-miR-125b-5p, hsa-miR-126-3p,
hsa-miR-128-3p, hsa-miR-1287-5p, hsa-miR-130b-5p, hsa-miR-132-3p, hsa-miR-136-5p, hsa-miR-139-3p, hsa-miR-143-3p, hsa-miR-145-5p, hsa-miR-146a-5p, hsa-miR-146b-5p, hsa-miR-148a-3p, hsa-miR-148b-5p, hsa-miR-149-5p, hsa-miR-151a-3p, hsa-miR-155-3p, hsa-miR-155-5p, hsa-miR-15a-5p, hsa-miR-15b-5p, hsa-miR-16-5p, hsa-miR-17-3p, hsa-miR-17-5p, hsa-miR-181a-5p, hsa-miR-181b-5p, hsa-miR-181c-5p, hsa-miR-183-5p,
hsa-miR-185-5p, hsa-miR-186-5p, hsa-miR-18a-3p, hsa-miR-18a-5p, hsa-miR-192-5p, hsa-miR-193b-3p, hsa-miR-195-5p, hsa-miR-196a-5p, hsa-miR-197-3p, hsa-miR-199a-5p, hsa-miR-19a-3p, hsa-miR-19b-3p, hsa-miR-200c-3p, hsa-miR-203a-3p, hsa-miR-204-5p, hsa-miR-20a-3p, hsa-miR-21-5p, hsa-miR-210-3p, hsa-miR-215-5p, hsa-miR-217-5p, hsa-miR-218-5p, hsa-miR-221-3p, hsa-miR-222-3p, hsa-miR-223-3p, hsa-miR-224-5p,
hsa-miR-23a-3p, hsa-miR-23b-3p, hsa-miR-24-3p, hsa-miR-25-3p, hsa-miR-26a-2-3p, hsa-miR-26a-5p, hsa-miR-26b-5p, hsa-miR-27a-3p, hsa-miR-296-3p, hsa-miR-30a-5p, hsa-miR-30b-5p, hsa-miR-30c-5p, hsa-miR-30d-5p, hsa-miR-30e-3p, hsa-miR-30e-5p, hsa-miR-31-5p, hsa-miR-320a-3p, hsa-miR-320b, hsa-miR-324-3p, hsa-miR-324-5p, hsa-miR-328-3p, hsa-miR-330-5p, hsa-miR-331-3p, hsa-miR-335-5p, hsa-miR-33a-5p,
hsa-miR-340-5p, hsa-miR-346, hsa-miR-34a-5p, hsa-miR-365a-3p, hsa-miR-373-3p, hsa-miR-375-3p, hsa-miR-378a-3p, hsa-miR-383-5p, hsa-miR-421, hsa-miR-423-3p, hsa-miR-423-5p, hsa-miR-425-5p, hsa-miR-484, hsa-miR-486-5p, hsa-miR-488-5p, hsa-miR-503-5p, hsa-miR-505-5p, hsa-miR-590-3p, hsa-miR-598-3p, hsa-miR-615-3p, hsa-miR-622, hsa-miR-625-5p, hsa-miR-633, hsa-miR-7-5p, hsa-miR-744-5p,
hsa-miR-760, hsa-miR-769-3p, hsa-miR-877-3p, hsa-miR-877-5p, hsa-miR-9-5p, hsa-miR-92a-1-5p, hsa-miR-92a-3p, hsa-miR-92b-3p, hsa-miR-93-3p, hsa-miR-93-5p, hsa-miR-96-5p, hsa-miR-98-5p, hsa-miR-99a-5p
